Organism: Schizosaccharomyces pombe
Source: Gene Ontology annotations
Aspect: biological process
Evidence codes: EXP inferred from experiment; IBA biological aspect of ancestor; IC inferred by curator; IEA electronic annotation; IMP mutant phenotype

Genes annotated directly (10):
- alp14 (microtubule polymerase alp14): involved in, EXP PMID:19696784
- alp16 (gamma tubulin complex GCP6 subunit Alp16): involved in, IMP PMID:12134075; IBA
- alp4 (gamma tubulin complex GCP2 subunit Alp4): involved in, IMP PMID:11080156; IBA
- alp6 (gamma tubulin complex GCP3 subunit Alp6): involved in, IMP PMID:11080156; IBA
- alp7 (kinetochore-associated protein Alp7): involved in, IMP PMID:19696784
- atb2 (tubulin alpha 2): involved in, IMP PMID:16394105
- gtb1 (gamma-tubulin): involved in, IC; IEA
- klp2 (kinesin-14 family minus-end directed microtubule motor Klp2): involved in, IMP PMID:16002618
- rsp1 (random septum position protein, DNAJ domain protein Rsp1): involved in, EXP PMID:30427751
- tip1 (CLIP170 family protein Tip1): involved in, IMP PMID:11007487

Genes annotated directly: involved in, IBA (4):
dhc1, gfh1, mod21, alp11

Further genes annotated to more specific terms (3):
- ask1 (DASH complex subunit Ask1)
- mto1 (gamma tubulin complex linker Mto1)
- peg1 (CLASP family microtubule-associated protein)

GO term: cytoplasmic microtubule organization
A process that is carried out at the cellular level which results in the assembly, arrangement of constituent parts, or disassembly of structures formed of microtubules and associated proteins in the cytoplasm of a cell.
Identifier: GO:0031122
Synonyms: cytoplasmic microtubule organisation
Parent terms: is a microtubule cytoskeleton organization; is a supramolecular fiber organization
Child terms with annotated genes: astral microtubule organization (4); cortical microtubule organization (1)
